Gene set: adenohypophysis morphogenesis
Species: Danio rerio
Database: FishEnrichr library Phenotype GeneRIF Predicted zscore
Set type: genes predicted for the term from their co-expression with genes already linked to it

Genes (104):
- arxa (aristaless related homeobox a)
- cdkn1ca (cyclin dependent kinase inhibitor 1Ca)
- nkx2.4b (NK2 homeobox 4b)
- smtlb (somatolactin beta)
- ajuba (ajuba LIM protein)
- rpl22l1 (ribosomal protein L22-like 1)
- olig4 (oligodendrocyte transcription factor 4)
- pitx3 (paired-like homeodomain 3)
- notch3 (notch receptor 3)
- mdka (midkine a)
- pcdh18b (protocadherin 18b)
- sox11a (SRY-box transcription factor 11a)
- ybx1 (Y box binding protein 1)
- dlx3b (distal-less homeobox 3b)
- dla (deltaA)
- boc (BOC cell adhesion associated, oncogene regulated)
- her12 (hairy-related 12)
- igf2bp1 (insulin like growth factor 2 mRNA binding protein 1)
- col4a5 (collagen type IV alpha 5 chain)
- zeb1b (zinc finger E-box binding homeobox 1b)
- tox (thymocyte selection-associated high mobility group box)
- pax6b (paired box 6b)
- gpc4 (glypican 4)
- tbx2a (T-box transcription factor 2a)
- myf5 (myogenic factor 5)
- ccndx (cyclin Dx)
- epha4a (eph receptor A4a)
- nkx2.7 (NK2 transcription factor related 7)
- neurog1 (neurogenin 1)
- alcamb (activated leukocyte cell adhesion molecule b)
- nr2e1 (nuclear receptor subfamily 2, group E, member 1)
- tfap2a (transcription factor AP-2 alpha)
- pmm2 (phosphomannomutase 2)
- fev (FEV transcription factor, ETS family member)
- dlx5a (distal-less homeobox 5a)
- smad1 (SMAD family member 1)
- her8a (hairy-related 8a)
- znf503 (zinc finger protein 503)
- rax (retina and anterior neural fold homeobox)
- otpb (orthopedia homeobox b)
- prdm12b (PR domain containing 12b)
- gli2a (GLI family zinc finger 2a)
- ephb4b (eph receptor B4b)
- isl2a (ISL LIM homeobox 2a)
- sec31a (SEC31 homolog A, COPII coat complex component)
- wnt5b (wingless-type MMTV integration site family, member 5b)
- otpa (orthopedia homeobox a)
- her2 (hairy-related 2)
- nr2f1a (nuclear receptor subfamily 2, group F, member 1a)
- foxc1a (forkhead box C1a)
- dld (deltaD)
- frem1b (Fras1 related extracellular matrix 1b)
- tmsb4x (thymosin beta 4 X-linked)
- smo (smoothened, frizzled class receptor)
- cct2 (chaperonin containing TCP1, subunit 2 (beta))
- lfng (LFNG O-fucosylpeptide 3-beta-N-acetylglucosaminyltransferase)
- cemip2 (cell migration inducing hyaluronidase 2)
- otx2b (orthodenticle homeobox 2b)
- cdon (cell adhesion associated, oncogene regulated)
- sulf1 (sulfatase 1)
- cdh2 (cadherin 2, type 1, N-cadherin (neuronal))
- rps19 (ribosomal protein S19)
- meox1 (mesenchyme homeobox 1)
- gbx2 (gastrulation brain homeobox 2)
- ascl1a (achaete-scute family bHLH transcription factor 1a)
- nog1 (noggin 1)
- selenoh (selenoprotein H)
- lamb1a (laminin subunit beta 1a)
- hmx1 (H6 family homeobox 1)
- sp9 (sp9 transcription factor)
- sox2 (SRY-box transcription factor 2)
- jam3b (junctional adhesion molecule 3b)
- six3b (SIX homeobox 3b)
- yap1 (Yes1 associated transcriptional regulator)
- wls (Wnt ligand secretion mediator)
- efnb2b (ephrin B2b)
- naca (nascent polypeptide associated complex subunit alpha)
- nkx6-2 (NK6 homeobox 2)
- greb1 (growth regulating estrogen receptor binding 1)
- hoxd4a (homeobox D4a)
- dbx1b (developing brain homeobox 1b)
- gar1 (GAR1 ribonucleoprotein)
- fus (FUS DNA/RNA binding protein)
- col4a6 (collagen, type IV, alpha 6)
- dpy30 (dpy-30 histone methyltransferase complex regulatory subunit)
- rpl36 (ribosomal protein L36)
- ackr3b (atypical chemokine receptor 3b)
- eif1axb (eukaryotic translation initiation factor 1A X-linked b)
- ascl1b (achaete-scute family bHLH transcription factor 1b)
- fezf2 (FEZ family zinc finger 2)
- rpl22 (ribosomal protein L22)
- fgf8a (fibroblast growth factor 8a)
- col18a1a (collagen type XVIII alpha 1 chain a)
- plod1a (procollagen-lysine, 2-oxoglutarate 5-dioxygenase 1a)
- nrarpa (NOTCH regulated ankyrin repeat protein a)
- cxcl12b (C-X-C motif chemokine ligand 12b)
- cyp26c1 (cytochrome P450 family 26 subfamily C member 1)
- lmx1ba (LIM homeobox transcription factor 1, beta a)
- meis3 (myeloid ecotropic viral integration site 3)
- serpinh1b (serpin peptidase inhibitor, clade H (heat shock protein 47), member 1b)
- fzd7a (frizzled class receptor 7a)
- gli2b (GLI family zinc finger 2b)
- ewsr1a (EWS RNA binding protein 1a)
- pou3f2b (POU class 3 homeobox 2b)
